Organism: Drosophila melanogaster
Source: FlyEnrichr library GO Biological Process GeneRIF
Set type: genes linked to the term through PubMed papers that mention both

Genes (12):
- Arc1 (Activity-regulated cytoskeleton associated protein 1)
- Delta (delta)
- G9a (G9a)
- Hand (hand)
- mid (midline)
- mir-1 (mir-1 stem loop)
- N (Notch)
- Nedd4 (Nedd4)
- org-1 (optomotor-blind-related-gene-1)
- SPARC (Secreted protein, acidic, cysteine-rich)
- trr (trithorax-related)
- tup (tailup)

Gene set: adult heart development (GO:0007512)
